Organism: Homo sapiens
Source: miEAA, NPInter precursor

microRNAs (1):
hsa-mir-30c-1

microRNA set: CELSR3
